Organism: Canis lupus familiaris
Source: Gene Ontology annotations
Aspect: cellular component
Evidence codes: IBA biological aspect of ancestor; IEA electronic annotation; ISS sequence or structural similarity

Genes annotated directly (8):
- DAXX (death domain associated protein): is active in, IBA | located in, ISS; IEA
- HIPK2 (homeodomain interacting protein kinase 2): colocalizes with, IBA; IEA | located in, IEA
- LOC491788 (small ubiquitin-related modifier 1-like): colocalizes with, IBA
- LRRD1 (leucine rich repeats and death domain containing 1): is active in, IBA
- MTOR (mechanistic target of rapamycin kinase): colocalizes with, IEA | located in, IEA
- RNF4 (ring finger protein 4): colocalizes with, IBA; IEA | located in, IEA
- SUMO1 (small ubiquitin like modifier 1): colocalizes with, IBA | located in, IEA
- TERT (telomerase reverse transcriptase): colocalizes with, IEA | located in, IEA

Genes annotated directly: located in, IEA (54):
- ANKRD2 (ankyrin repeat domain 2)
- ATR (ATR serine/threonine kinase)
- ATRX (ATRX chromatin remodeler)
- BASP1 (brain abundant membrane attached signal protein 1)
- CDK9 (cyclin dependent kinase 9)
- CHD3 (chromodomain helicase DNA binding protein 3)
- CHEK2 (checkpoint kinase 2)
- CHFR (checkpoint with forkhead and ring finger domains)
- CIITA (class II major histocompatibility complex transactivator)
- DAPK3 (death associated protein kinase 3)
- EIF3E (eukaryotic translation initiation factor 3 subunit E)
- HIPK1 (homeodomain interacting protein kinase 1)
- HIPK3 (homeodomain interacting protein kinase 3)
- HMBOX1 (homeobox containing 1)
- IKBKE (inhibitor of nuclear factor kappa B kinase subunit epsilon)
- ISG20 (interferon stimulated exonuclease gene 20)
- KAT6A (lysine acetyltransferase 6A)
- KLHL20 (kelch like family member 20)
- LRCH4 (leucine rich repeats and calponin homology domain containing 4)
- MAPK7 (mitogen-activated protein kinase 7)
- MRE11 (MRE11 homolog, double strand break repair nuclease)
- NBN (nibrin)
- NR2C1 (nuclear receptor subfamily 2 group C member 1)
- NSMCE2 (NSE2 (MMS21) homolog, SMC5-SMC6 complex SUMO ligase)
- PATL1
- PML
- PPARGC1A (PPARG coactivator 1 alpha)
- PTEN (phosphatase and tensin homolog)
- RAD51 (RAD51 recombinase)
- RFWD3 (ring finger and WD repeat domain 3)
- RGS14 (regulator of G protein signaling 14)
- RNF111 (ring finger protein 111)
- RPA1 (replication protein A1)
- RPA2 (replication protein A2)
- RPAIN (RPA interacting protein)
- SKI (SKI proto-oncogene)
- SLF2 (SMC5-SMC6 complex localization factor 2)
- SMC5 (structural maintenance of chromosomes 5)
- SMC6 (structural maintenance of chromosomes 6)
- SP100 (SP100 nuclear antigen)
- SQSTM1 (sequestosome 1)
- TENM2 (teneurin transmembrane protein 2)
- TOP3A (DNA topoisomerase III alpha)
- TOPBP1 (DNA topoisomerase II binding protein 1)
- TOPORS (TOP1 binding arginine/serine rich protein, E3 ubiquitin ligase)
- TP53 (tumor protein p53)
- TRIM16 (tripartite motif containing 16)
- TRIM27 (tripartite motif containing 27)
- USP7 (ubiquitin specific peptidase 7)
- WDFY3 (WD repeat and FYVE domain containing 3)
- ZBED1 (zinc finger BED-type containing 1)
- ZBTB16 (zinc finger and BTB domain containing 16)
- ZMYM2 (zinc finger MYM-type containing 2)
- ZNF451 (zinc finger protein 451)

Genes annotated directly: colocalizes with, IEA (4):
BLM CBX5 PIAS2 SENP2

Genes annotated directly: is active in, IBA | located in, IEA (5):
- CALCOCO2 (calcium binding and coiled-coil domain 2)
- CASP8AP2 (caspase 8 associated protein 2)
- MORC3 (MORC family CW-type zinc finger 3)
- N4BP1 (NEDD4 binding protein 1)
- TDP2 (tyrosyl-DNA phosphodiesterase 2)

GO term: PML body
A class of nuclear body; they react against SP100 auto-antibodies (PML, promyelocytic leukemia); cells typically contain 10-30 PML bodies per nucleus; alterations in the localization of PML bodies occurs after viral infection.
Identifier: GO:0016605
Synonyms: ND10; PML NB; PML nuclear body
Parent terms: is a nuclear body
